Organism: Homo sapiens
Source: miEAA, miRWalk GO mature

microRNAs (23):
- hsa-let-7a-5p
- hsa-miR-100-5p
- hsa-miR-107
- hsa-miR-124-3p
- hsa-miR-1303
- hsa-miR-144-3p
- hsa-miR-155-5p
- hsa-miR-16-5p
- hsa-miR-181b-5p
- hsa-miR-183-5p
- hsa-miR-197-3p
- hsa-miR-222-3p
- hsa-miR-26b-5p
- hsa-miR-320a-3p
- hsa-miR-335-5p
- hsa-miR-425-5p
- hsa-miR-615-3p
- hsa-miR-744-5p
- hsa-miR-760
- hsa-miR-92a-3p
- hsa-miR-93-3p
- hsa-miR-99a-5p
- hsa-miR-99b-5p

microRNA set: GO0010507 negative regulation of autophagy
